microRNA set: GO0007338 single fertilization
Species: Homo sapiens
Database: miEAA, miRWalk GO mature

microRNAs (30):
- hsa-let-7b-5p
- hsa-miR-1-3p
- hsa-miR-101-3p
- hsa-miR-106b-5p
- hsa-miR-124-3p
- hsa-miR-181a-5p
- hsa-miR-186-5p
- hsa-miR-18a-3p
- hsa-miR-192-5p
- hsa-miR-19b-3p
- hsa-miR-215-5p
- hsa-miR-222-3p
- hsa-miR-26b-5p
- hsa-miR-30b-5p
- hsa-miR-335-5p
- hsa-miR-340-5p
- hsa-miR-34a-5p
- hsa-miR-361-5p
- hsa-miR-421
- hsa-miR-423-5p
- hsa-miR-520b-3p
- hsa-miR-520e-3p
- hsa-miR-548b-3p
- hsa-miR-652-3p
- hsa-miR-7-5p
- hsa-miR-744-5p
- hsa-miR-92a-3p
- hsa-miR-92b-3p
- hsa-miR-93-5p
- hsa-miR-98-5p
